GTEx eQTL 2025
Organism: Homo sapiens
Source: Harmonizome
Significance values for all gene-SNP pairs testing likelihood that SNP affects gene expression

KRT83 (chr12_52321579_C_T_b38; SNP on Chromosome 12 (Genotype Tissue Expression, rs1540095))
ABAT (chr16_8678720_T_C_b38; SNP on Chromosome 16 (Genotype Tissue Expression, rs1641107))
STYXL1 (chr7_76008521_G_A_b38; SNP on Chromosome 7 (Genotype Tissue Expression, rs79180770))
SYNM (chr15_99215485_C_T_b38; SNP on Chromosome 15 (Genotype Tissue Expression, rs4965220))
PAPSS2 (chr10_87719257_C_T_b38; SNP on Chromosome 10 (Genotype Tissue Expression, rs7080768))
VARS2 (chr6_30914736_A_G_b38; SNP on Chromosome 6 (Genotype Tissue Expression, rs1264303))
RAB11FIP4 (chr17_31420319_C_T_b38; SNP on Chromosome 17 (Genotype Tissue Expression, rs7504086))
MKRN2 (chr3_12646632_C_G_b38; SNP on Chromosome 3 (Genotype Tissue Expression, rs111560125))
NDUFS1 (chr2_206132080_A_G_b38; SNP on Chromosome 2 (Genotype Tissue Expression, rs7585395))
NAV1 (chr1_201538783_C_A_b38; SNP on Chromosome 1 (Genotype Tissue Expression, rs11582434))
CCDC154 (chr16_1441426_C_T_b38; SNP on Chromosome 16 (Genotype Tissue Expression, rs35861311))
TIPIN (chr15_66468442_G_C_b38; SNP on Chromosome 15 (Genotype Tissue Expression, rs35947549))
FAM227A (chr22_38642791_T_C_b38; SNP on Chromosome 22 (Genotype Tissue Expression, rs5757195))
SLC23A3, CNPPD1 (chr2_219169108_A_G_b38; SNP on Chromosome 2 (Genotype Tissue Expression, rs3795986))
SEPTIN12 (chr16_4780915_G_A_b38; SNP on Chromosome 16 (Genotype Tissue Expression, rs8045138))
COQ8B, NUMBL (chr19_40715608_G_C_b38; SNP on Chromosome 19 (Genotype Tissue Expression, rs4802085))
GNA12 (chr7_2763309_G_A_b38; SNP on Chromosome 7 (Genotype Tissue Expression, rs798487))
LYSMD4 (chr15_99731552_C_T_b38; SNP on Chromosome 15 (Genotype Tissue Expression, rs8033612))
TRO (chrX_54840796_A_G_b38; SNP on Chromosome X (Genotype Tissue Expression, rs5913747))
GGA1 (chr22_37633716_A_G_b38; SNP on Chromosome 22 (Genotype Tissue Expression, rs12710562))
RCBTB1 (chr13_49589452_G_T_b38; SNP on Chromosome 13 (Genotype Tissue Expression, rs8000680))
NTAQ1 (chr8_123439435_C_T_b38; SNP on Chromosome 8 (Genotype Tissue Expression, rs10106777))
CSE1L (chr20_49046286_T_G_b38; SNP on Chromosome 20 (Genotype Tissue Expression, rs2252259))
ALDH5A1 (chr6_24464083_TA_T_b38; SNP on Chromosome 6 (Genotype Tissue Expression, rs75316086))
RUFY1 (chr5_179554365_C_T_b38; SNP on Chromosome 5 (Genotype Tissue Expression, rs62395249))
TMPRSS13 (chr11_117929454_C_T_b38; SNP on Chromosome 11 (Genotype Tissue Expression, rs11600129))
TMPRSS9 (chr19_2414338_C_G_b38; SNP on Chromosome 19 (Genotype Tissue Expression, rs75102109))
SIGLEC12 (chr19_51501541_G_T_b38; SNP on Chromosome 19 (Genotype Tissue Expression, rs61742108))
ZNF589 (chr3_48252034_G_C_b38; SNP on Chromosome 3 (Genotype Tissue Expression, rs35414021))
FILIP1 (chr6_75318848_G_C_b38; SNP on Chromosome 6 (Genotype Tissue Expression, rs9689477))
